Organism: Bos taurus
Source: Gene Ontology annotations
Aspect: cellular component
Evidence codes: IBA biological aspect of ancestor; IEA electronic annotation; ISS sequence or structural similarity

Genes annotated directly (6):
- BLOC1S6 (biogenesis of lysosomal organelles complex 1 subunit 6): is active in, IEA
- CDK5R1 (cyclin dependent kinase 5 regulatory subunit 1): located in, ISS
- DTNBP1 (dystrobrevin binding protein 1): located in, ISS
- GPHN (gephyrin): is active in, IEA
- SRGAP2 (SLIT-ROBO Rho GTPase activating protein 2): is active in, IBA; IEA | located in, IEA
- ZDHHC12 (zinc finger DHHC-type palmitoyltransferase 12): is active in, IEA

Genes annotated directly: located in, IEA (43):
ABHD17A, ABHD17B, ABHD17C, ABR, ADGRB1, ADORA1, ALS2, ANKS1B, ARHGAP44, ASIC2, BCR, CAMK2A, CTTNBP2, DGKI, DLG4, DOCK10, DRD5, FARP1, FMR1, FXR1, GIPC1, GPM6A, GRIN2A, HOMER1, LRRC7,
MPP2, NGFR, NOS1, NR1D2, PALM, PALMD, PPP3CA, PRKAR2B, PSD, PTCHD1, PTEN, PTPRO, RPH3A, SEPTIN11, SHANK3, SORCS2, STRN, TENM2

Genes annotated directly: is active in, IBA (8):
AKAP5 GRIA3 NTRK2 LZTS1 GRIA2 RHOA KCND1 KCNA4

Genes annotated directly: is active in, IBA | located in, IEA (6):
FRMPD4, GRID2, KCND2, OPHN1, SEZ6, SHANK1

Genes annotated directly: located in, ISS; IEA (5):
CRIPT DRD1 NR1D1 PDLIM4 SYNDIG1

Further genes annotated to more specific terms (11):
ATP6AP2, CLCN2, DAGLA, F1MHU6, GPER1, GRIA1, ICAM5, SHISA8, SHISA9, SYNPO, TRPV1

GO term: dendritic spine
A small, membranous protrusion from a dendrite that forms a postsynaptic compartment, typically receiving input from a single presynapse. They function as partially isolated biochemical and an electrical compartments. Spine morphology is variable:they can be thin, stubby, mushroom, or branched, with a continuum of intermediate morphologies. They typically terminate in a bulb shape, linked to the dendritic shaft by a restriction. Spine remodeling is though to be involved in synaptic plasticity.
Identifier: GO:0043197
Synonyms: dendrite spine
Parent terms: is a neuron spine; is a postsynapse; part of dendrite
Child terms with annotated genes: dendritic spine membrane (10); spine apparatus (1)
